Disease: rabies
Species: Rattus norvegicus
Database: Rat Genome Database disease ontology annotations
Description: A viral infectious disease that results in inflammation located in brain or located in spinal cord, has material basis in viruses in the genus Lyssavirus, which are transmitted by bite of an infected animal, or transmitted by contact of mucous membranes with saliva of an infected animal. The infection has symptom fever, has symptom headache, has symptom prickling or itching sensation at the site of bite, has symptom anxiety, has symptom confusion, has symptom agitation, has symptom delirium, has symptom difficulty swallowing, has symptom hydrophobia, and has symptom paralysis. Most human cases of rabies are caused by the Rabies virus (Lyssavirus rabies) transmitted from dogs.
Identifier: DOID:11260
Synonyms: hydrophobia; lyssa
Parent terms: is a Rhabdoviridae Infections
Evidence codes: ISO sequence orthology

Genes annotated directly (4):
- Nefh (neurofilament heavy chain): ISO PMID:29509660
- Cd274 (CD274 molecule): ISO PMID:18490751
- Camk2n1 (calcium/calmodulin-dependent protein kinase II inhibitor 1): ISO PMID:17010311
- Ncam1 (neural cell adhesion molecule 1): ISO PMID:9696812
